Organism: Homo sapiens
Source: Gene Ontology annotations
Aspect: biological process
Evidence codes: IDA direct assay; IEA electronic annotation; IMP mutant phenotype

Genes annotated directly (6):
- CD300A (CD300a molecule): involved in, IMP PMID:22043923
- CD300LF (CD300 molecule like family member f): involved in, IMP PMID:22043923
- SMAD6 (SMAD family member 6): involved in, IDA PMID:21897371
- SMURF1 (SMAD specific E3 ubiquitin protein ligase 1): involved in, IDA PMID:21897371; IEA
- SMURF2 (SMAD specific E3 ubiquitin protein ligase 2): involved in, IDA PMID:21897371; IEA
- TGFB1 (transforming growth factor beta 1): involved in, IDA PMID:21897371

GO term: negative regulation of MyD88-dependent toll-like receptor signaling pathway
Any process that stops, prevents, or reduces the frequency, rate, or extent of MyD88-dependent toll-like receptor signaling pathway.
Identifier: GO:0034125
Synonyms: negative regulation of MyD88-dependent TLR signaling pathway; negative regulation of MyD88-dependent toll-like receptor signalling pathway
Parent terms: is a negative regulation of toll-like receptor signaling pathway; is a regulation of MyD88-dependent toll-like receptor signaling pathway
Regulates: negatively regulates MyD88-dependent toll-like receptor signaling pathway
